# interleukin-4 receptor complex

Organism: Homo sapiens
Source: Gene Ontology annotations
Aspect: cellular component
Evidence codes: IPI physical interaction

A protein complex that binds interleukin-4 (IL-4) and consists of an alpha chain that binds IL-4 with high affinity and a gamma common chain that also forms part of the interleukin-2 receptor.

Genes annotated directly (4):
- IL2RG (interleukin 2 receptor subunit gamma): part of, IPI PMID:18243101
- IL4 (interleukin 4): part of, IPI PMID:18243101
- IL4R (interleukin 4 receptor): part of, IPI PMID:18243101
- IL13RA1 (interleukin 13 receptor subunit alpha 1): part of, IPI PMID:18243101

Identifier: GO:0016516
Synonyms: IL-4 receptor complex
Parent terms: is a plasma membrane signaling receptor complex
